Organism: Homo sapiens
Source: DisGeNET, all sources
Class: Neoplastic Process

Score below 0.1, mostly text-mined (35):
- CDX2 (caudal type homeobox 2)
- SOX2 (SRY-box transcription factor 2)
- AQP3 (aquaporin 3 (Gill blood group))
- MUC2 (mucin 2, oligomeric mucus/gel-forming)
- LGR5 (leucine rich repeat containing G protein-coupled receptor 5)
- ACTB (actin beta)
- ATOH1 (atonal bHLH transcription factor 1)
- BAAT (bile acid-CoA:amino acid N-acyltransferase)
- C1QBP (complement C1q binding protein)
- CD8A (CD8 subunit alpha)
- CDX1 (caudal type homeobox 1)
- CRP (C-reactive protein)
- CTNNB1 (catenin beta 1)
- FOXD1 (forkhead box D1)
- GSTM1 (glutathione S-transferase mu 1)
- ING2 (inhibitor of growth family member 2)
- MMP9 (matrix metallopeptidase 9)
- SERPINB5 (serpin family B member 5)
- PITX1 (paired like homeodomain 1)
- MAPK3 (mitogen-activated protein kinase 3)
- TIMP1 (TIMP metallopeptidase inhibitor 1)
- TP53 (tumor protein p53)
- TPT1 (tumor protein, translationally-controlled 1)
- VIL1 (villin 1)
- NR0B2 (nuclear receptor subfamily 0 group B member 2)
- EIF2B5 (eukaryotic translation initiation factor 2B subunit epsilon)
- REM1 (RRAD and GEM like GTPase 1)
- RTRAF (RNA transcription, translation and transport factor)
- KRT20 (keratin 20)
- REG4 (regenerating family member 4)
- LIAT1 (ligand of ATE1)
- MIR296 (microRNA 296)
- MIR92A1 (microRNA 92a-1)
- POTEF (POTE ankyrin domain family member F)
- CD24 (CD24 molecule)

Disease: Intestinal metaplasia of gastric mucosa
UMLS: C0267187
